Set: Cul4-RING E3 ubiquitin ligase complex
Species: Homo sapiens
Database: Harmonizome dataset GO Cellular Component Annotations 2025
Description: A ubiquitin ligase complex in which a cullin from the Cul4 family and a RING domain protein form the catalytic core; substrate specificity is conferred by an adaptor protein. (Gene Ontology, GO_0080008)
Link: http://amigo.geneontology.org/amigo/term/GO:0080008
Set type: cellular component
Association: gene-cellular component associations from curated gene annotations
Measurement: association by literature curation

Genes (37):
- AMBRA1 (autophagy and beclin 1 regulator 1)
- ARIH1 (ariadne RBR E3 ubiquitin protein ligase 1)
- CARD16 (caspase recruitment domain family member 16)
- CDKN1B (cyclin dependent kinase inhibitor 1B)
- CRBN (cereblon)
- CUL4A (cullin 4A)
- CUL4B (cullin 4B)
- DCAF1 (DDB1 and CUL4 associated factor 1)
- DCAF10 (DDB1 and CUL4 associated factor 10)
- DCAF11 (DDB1 and CUL4 associated factor 11)
- DCAF12 (DDB1 and CUL4 associated factor 12)
- DCAF12L1 (DDB1 and CUL4 associated factor 12 like 1)
- DCAF12L2 (DDB1 and CUL4 associated factor 12 like 2)
- DCAF13 (DDB1 and CUL4 associated factor 13)
- DCAF15 (DDB1 and CUL4 associated factor 15)
- DCAF16 (DDB1 and CUL4 associated factor 16)
- DCAF17 (DDB1 and CUL4 associated factor 17)
- DCAF4 (DDB1 and CUL4 associated factor 4)
- DCAF4L1 (DDB1 and CUL4 associated factor 4 like 1)
- DCAF4L2 (DDB1 and CUL4 associated factor 4 like 2)
- DCAF5 (DDB1 and CUL4 associated factor 5)
- DCAF6 (DDB1 and CUL4 associated factor 6)
- DCAF7 (DDB1 and CUL4 associated factor 7)
- DCAF8 (DDB1 and CUL4 associated factor 8)
- DCAF8L1 (DDB1 and CUL4 associated factor 8 like 1)
- DCAF8L2 (DDB1 and CUL4 associated factor 8 like 2)
- DDA1 (DET1 and DDB1 associated 1)
- DDB1 (damage specific DNA binding protein 1)
- DDB2 (damage specific DNA binding protein 2)
- DET1 (DET1 partner of COP1 E3 ubiquitin ligase)
- DTL (denticleless E3 ubiquitin protein ligase adapter)
- ERCC8 (ERCC excision repair 8, CSA ubiquitin ligase complex subunit)
- FBXW5 (F-box and WD repeat domain containing 5)
- GLMN (glomulin)
- RBX1 (ring-box 1)
- TRPC4AP (transient receptor potential cation channel subfamily C member 4 associated protein)
- WDTC1 (WD and tetratricopeptide repeats 1)
